Organism: Danio rerio
Source: Gene Ontology annotations
Aspect: molecular function
Evidence codes: IBA biological aspect of ancestor; IEA electronic annotation

Genes annotated directly (3):
- amdhd1 (amidohydrolase domain containing 1): enables, IEA
- cad (carbamoyl-phosphate synthetase 2, aspartate transcarbamylase, and dihydroorotase): enables, IEA
- zgc:103559 (zgc:103559): enables, IEA

Genes annotated directly: enables, IBA (5):
- dpysl3 (dihydropyrimidinase like 3)
- dpysl2b (dihydropyrimidinase like 2b)
- dpysl4 (dihydropyrimidinase like 4)
- crmp1 (collapsin response mediator protein 1)
- dpysl2a (dihydropyrimidinase like 2a)

Further genes annotated to more specific terms (6):
- oplah (5-oxoprolinase, ATP-hydrolysing)
- dclre1a (DNA cross-link repair 1A (PSO2 homolog, S. cerevisiae))
- uraha (urate (5-hydroxyiso-) hydrolase a)
- urahb (urate (5-hydroxyiso-) hydrolase b)
- dpep1 (dipeptidase 1)
- dclre1b (DNA cross-link repair 1B)

GO term: hydrolase activity, acting on carbon-nitrogen (but not peptide) bonds, in cyclic amides
Catalysis of the hydrolysis of any non-peptide carbon-nitrogen bond in a cyclic amide.
Identifier: GO:0016812
Parent terms: is a hydrolase activity, acting on carbon-nitrogen (but not peptide) bonds
Child terms with annotated genes: allantoinase activity (1); dihydroorotase activity (1); beta-lactamase activity (3); 5-oxoprolinase (ATP-hydrolyzing) activity (1); hydroxyisourate hydrolase activity (2); imidazolonepropionase activity (1)
